# positive regulation of growth

Organism: Sus scrofa
Source: Gene Ontology annotations
Aspect: biological process
Evidence codes: IEA electronic annotation; IMP mutant phenotype; ISS sequence or structural similarity

Any process that activates or increases the rate or extent of growth, the increase in size or mass of all or part of an organism.

Genes annotated directly (3):
- IGFBP2 (insulin like growth factor binding protein 2): involved in, IMP PMID:10601973
- PPM1F (protein phosphatase, Mg2+/Mn2+ dependent 1F): involved in, ISS; IEA
- ZPR1 (ZPR1 zinc finger): involved in, IEA

Further genes annotated to more specific terms (100):
- ACACB (acetyl-CoA carboxylase beta)
- ACTN3 (actinin alpha 3)
- ADAM10 (ADAM metallopeptidase domain 10)
- ADAM17 (ADAM metallopeptidase domain 17)
- ARMC12 (armadillo repeat containing 12)
- BMP10 (bone morphogenetic protein 10)
- BRAT1 (BRCA1 associated ATM activator 1)
- CAPN3 (calpain 3)
- CDC42 (cell division cycle 42)
- CDH2 (cadherin 2)
- CDKN2AIP (CDKN2A interacting protein)
- CEP43 (centrosomal protein 43)
- CPNE6 (copine 6)
- CPNE9 (copine family member 9)
- CXCL16 (C-X-C motif chemokine ligand 16)
- DDX3X (DEAD-box helicase 3 X-linked)
- DDX49 (DEAD-box helicase 49)
- DERL2 (derlin 2)
- DLL1 (delta like canonical Notch ligand 1)
- DSCAM (DS cell adhesion molecule)
- EDN1 (endothelin 1)
- EFNA5 (ephrin A5)
- EIF4G1 (eukaryotic translation initiation factor 4 gamma 1)
- EIF4G2 (eukaryotic translation initiation factor 4 gamma 2)
- ERBB2 (erb-b2 receptor tyrosine kinase 2)
- ERBB4 (erb-b2 receptor tyrosine kinase 4)
- EXOSC2 (exosome component 2)
- EXOSC4 (exosome component 4)
- EXOSC9 (exosome component 9)
- EZR (ezrin)
- GHRHR (growth hormone releasing hormone receptor)
- GHSR (growth hormone secretagogue receptor)
- GOLGA4 (golgin A4)
- H3-3A (H3.3 histone A)
- HDGFL2 (HDGF like 2)
- HYAL1 (hyaluronidase 1)
- INO80 (INO80 complex ATPase subunit)
- ISLR (immunoglobulin superfamily containing leucine rich repeat)
- ISLR2 (immunoglobulin superfamily containing leucine rich repeat 2)
- JUP (junction plakoglobin)
- KLHL22 (kelch like family member 22)
- KRT17
- LEP (leptin)
- LGI1 (leucine rich glioma inactivated 1)
- MAP3K13 (mitogen-activated protein kinase kinase kinase 13)
- MEF2C (myocyte enhancer factor 2C)
- MMP14 (matrix metallopeptidase 14)
- MUL1 (mitochondrial E3 ubiquitin protein ligase 1)
- MYOD1 (myogenic differentiation 1)
- NCBP1 (nuclear cap binding protein subunit 1)
- NEDD4L (NEDD4 like E3 ubiquitin protein ligase)
- NOTCH1 (notch receptor 1)
- NRP1 (neuropilin 1)
- NTN1 (netrin 1)
- PABIR1 (PP2A Aalpha (PPP2R1A) and B55A (PPP2R2A) interacting phosphatase regulator 1)
- PIM1 (Pim-1 proto-oncogene, serine/threonine kinase)
- PLAA (phospholipase A2 activating protein)
- PLS1 (plastin 1)
- POU4F2 (POU class 4 homeobox 2)
- PPARD (peroxisome proliferator activated receptor delta)
- PPIB (peptidylprolyl isomerase B)
- PROX1 (prospero homeobox 1)
- PSMD10 (proteasome 26S subunit, non-ATPase 10)
- RASAL1 (RAS protein activator like 1)
- RFTN1 (raftlin, lipid raft linker 1)
- RHOA (ras homolog family member A)
- RIMS1 (regulating synaptic membrane exocytosis 1)
- RPTOR (regulatory associated protein of MTOR complex 1)
- SEMA4D (semaphorin 4D)
- SEMA7A (semaphorin 7A)
- SFRP1 (secreted frizzled related protein 1)
- SFRP2 (secreted frizzled related protein 2)
- SLC25A33 (solute carrier family 25 member 33)
- SLC44A4 (solute carrier family 44 member 4)
- SMAD7 (SMAD family member 7)
- SMO (smoothened, frizzled class receptor)
- SPHK1 (sphingosine kinase 1)
- STAT5A (signal transducer and activator of transcription 5A)
- STAT5B (signal transducer and activator of transcription 5B)
- SUPV3L1 (Suv3 like RNA helicase)
- SYT1 (synaptotagmin 1)
- SYT2 (synaptotagmin 2)
- SYT3 (synaptotagmin 3)
- SYT4 (synaptotagmin 4)
- TAF9B (TATA-box binding protein associated factor 9b)
- TBX20 (T-box transcription factor 20)
- TGFB2 (transforming growth factor beta 2)
- TGFBR1 (transforming growth factor beta receptor 1)
- TRIM32 (tripartite motif containing 32)
- TWF2 (twinfilin actin binding protein 2)
- VEGFA (vascular endothelial growth factor A)
- VIL1 (villin 1)
- VIM (vimentin)
- WT1 (WT1 transcription factor)
- YAP1 (Yes1 associated transcriptional regulator)
- ZDHHC18 (zinc finger DHHC-type palmitoyltransferase 18)
- ZFPM2 (zinc finger protein, FOG family member 2)
- ZFYVE27 (zinc finger FYVE-type containing 27)
- ZNF639 (zinc finger protein 639)
- ZP3 (zona pellucida glycoprotein 3)

Identifier: GO:0045927
Synonyms: up regulation of growth; up-regulation of growth; upregulation of growth
Parent terms: is a regulation of growth; is a positive regulation of biological process
Regulates: positively regulates growth
Child terms with annotated genes: positive regulation of cell growth (73); positive regulation of growth rate (1); positive regulation of developmental growth (57)
